Organism: Homo sapiens
Source: ChEA3, Enrichr query co-occurrence library
Content: the 300 genes that most often appear with the factor in gene lists submitted for enrichment analysis

Co-occurring genes (299):
EGR1, BHLHE40, FOS, IGFBP3, ID3, ID1, DDIT4, IGFBP5, DUSP6, PXDN, JUN, SERPINE2, SERPINB8, CCND1, ID2, CDKN1A, GATD3, KLF4, CCN2, HOOK2, VIM, IER3, EPAS1, TIMP3, ATF3,
DUSP12, NCOA3, SPARC, CXCR4, PHLDA1, EFNB2, SGK1, RGS2, DLEC1, TXNIP, LRIG1, DDR2, TGFBI, JAG1, NRP1, TNC, ID4, COL4A1, EDNRB, EGR2, ENC1, ADM, AKAP12, CXCL10, VCAN,
PLPP3, AURKB, CXXC1, THBS1, NDRG1, COL1A1, MEF2C, VEGFA, GDF15, GJA1, PLK2, GADD45B, HBEGF, JUNB, LEF1, CCN1, LIMCH1, TGFB2, CLU, PMEPA1, FN1, PTGS2, PTP4A3, CAV1, ACTA2,
PXMP2, CYP1B1, SOX9, RHOB, PRSS23, CSRP2, KIT, ETV5, GUCY1A1, TINAGL1, IGFBP4, ACKR3, BTG2, SMIM29, DUSP5, CA2, BAMBI, FLRT3, DUSP4, ADAMTS1, HTRA1, PCDHB16, EGR3, CELSR1, MEIS2,
CXCL12, CKB, COL3A1, MYC, WNT5A, ETS1, COL4A2, NR4A1, NREP, HEY2, ERRFI1, EMP1, SLC38A1, FOSB, TRIB2, PTN, RGS4, GNG11, SNAI2, NR4A2, TM4SF1, SPRY1, MLF2, RND3, IRS2,
CEBPB, LPL, BMP2, CCL2, LMO2, TIMP1, IGFBP2, MAFB, PDGFRA, MRTFA, SPRY2, SHISA2, LGALS1, BCL6, THBD, EDN1, PLAT, G0S2, DPYSL2, ABCA1, MT2A, SOX4, LOX, CNTN1, COL1A2,
FZD9, ITM2C, VSIG2, EPHA4, FABP5P1, NFKBIA, SOCS3, HSPB1, PRNP, HMOX1, NUAK1, TSC22D1, NES, ANXA1, SERPINE1, RGL1, PGF, STC2, GADD45G, CCND2, RGCC, ATP1B1, KCTD12, GADD45A, GASK1B,
GEM, NEDD9, TCF7L2, APOE, CADM1, TSC22D3, SULF1, SLC2A3, PRDM1, DCLK1, INHBA, F2R, RGS16, TRIB1, COL5A1, PRICKLE1, TSPAN13, FGFR1, TPM1, HOOK1, CDH2, EFNA1, COL5A2, NR2F2, ENPP2,
SOCS2, ZFP36L1, MAFF, TSPAN7, DHRS3, MGLL, FANCA, MEST, SMAD6, FST, KLF10, IGFBP7, CAMK2N1, S1PR1, KDR, NELL2, SULF2, ARID4A, MEIS1, SMAD7, FSTL1, KLF9, CD44, NR2F1, GSN,
NOTCH1, NFIB, UNC5B, MGP, EBF1, GPX3, MCAM, ITGA6, PRKCSH, SELENOP, LUM, PDK4, CEBPD, PPP1R3C, CAVIN2, PCDH7, ICAM1, DPYSL3, LPAR1, SLC1A3, INSIG1, TAGLN, FLT1, SLC7A11, CFH,
CDC42EP3, FOXO1, ALDH1A1, CEMIP2, FOXC1, GBP2, SLIT2, KLF2, ARL4C, GPNMB, IER5, SPARCL1, COLEC11, LHFPL6, MN1, HHAT, FBN1, TGFBR3, FBXO32, C3, CTDSP2, S100A6, CDKN1C, SERPINH1, MMP2,
BMP4, IL6, SFRP1, RHOU, CITED2, HMGCS1, ARHGDIB, TMEM100, MME, SPRY4, ETS2, OLFML3, FGFR2, ETV1, NFIL3, ANGPTL4, TGM2, VCAM1, GRB10, NIBAN1, KLF6, STC1, CHST15, CDH11

Transcription factor: HEY1 (hes related family bHLH transcription factor with YRPW motif 1)
